Organism: Mus musculus
Source: MSigDB 2026.2.Mm, Mammalian Phenotype Ontology

Members (1537):
Lmbrd1, Tedc1, Trappc4, Chtf18, Lmnb1, Nsmce2, Usp7, Kif4, Eif4enif1, Borcs5, Ipo9, Mecom, Lhx1, Ptbp1, Tnnc1, Klb, B4galt5, Tcf20, Maml1, Prl7b1, Usp22, Hsd17b2, Sugp1, Hmox1, Hnrnpd,
Pibf1, Tfam, Map2k5, Ercc1, Akt1, Zfp91, Abca12, Tsc2, Coq6, Diaph3, Rps12, Smg1, Creb1, Dync2i2, Cfap276, Trim28, Srf, Elp1, Rsf1, Dennd1a, Tbx4, Immt, Plag1, Alg8, Cdnf,
Cenpu, Max, Ift46, Myh8, Sepsecs, Fus, Sptbn1, Mideas, Cox6b1, Arhgap31, Actr8, Myl7, Tacc3, Ddi2, Zfp110, Piezo1, Bub1b, Mdm2, Colgalt1, Ylpm1, Trip11, Dnajb6, Tfpi, Cnbp, Gcsh,
Mcm4, Vcl, Pou2f1, Rpl38, Hmgcl, Myo1h, Cops9, Cab39, Msgn1, Bcl9, Tm2d1, Hs3st1, Has2, Smim26, Rab11a, Vps4b, Aloxe3, Dzip1, Hes1, Ppfia1, P4hb, Ndufaf8, F2r, Gpc6, Mrpl3,
Timm22, Xrn1, Tubgcp4, Snx3, Myrf, Fkbp10, Gata2, Gins3, Gm22317, Hgf, Ncor1, Sec23a, Polr2a, Mia3, Setd5, Dolk, Dicer1, Pold1, Wdr62, Tbx20, Oga, Rab10, Psmd4, Tgfb1, Nodal,
Smo, Rtl1, Nubp2, Gtf2ird1, Pon3, Slc35b4, Hacd1, Eftud2, Ndufs7, Thoc6, Ppp2ca, Eif4g2, Glrx3, Pxn, Pdgfa, Eif3e, Pard3, Pcnp, Hand2os1, Slc34a2, Dlg1, Epb41l5, Sptlc1, Mttp, Bptf,
Foxc1, Tmod1, Uqcc3, Rraga, Nup98, C1qbp, Nasp, Polr3gl, Rad9b, Morc2a, Pitx2, Esx1, Cep83, Rad9a, mt-Rnr2, Tmem132a, Elovl1, Anapc15, Lman2l, Wt1, Smg9, Arglu1, Pds5a, Terc, Wnk1,
Enpp2, Phf20, Itgav, G3bp1, Eif3m, Brd7, Gnb1l, Crebbp, Nova1, Myl2, Ino80d, Nsun4, Tbp, Ehbp1, Kitl, Tcea1, Cgn, Sppl3, Ano6, Brwd3, B3galnt2, Supv3l1, Emsy, Rest, Eloa,
Lig1, Asf1a, Ddx3x, Zmiz1, Thoc2, Tcerg1, Lamc1, Mtch2, Kctd3, Ate1, Pole4, Nos3, Huwe1, Slc25a26, Sinhcaf, Cdkn1c, Atg101, Tdg, Cript, Fbxl12, Reck, Plk2, Rbm12, Abi1, Rb1,
Ptprb, Bmpr1a, Htr2b, Smarcad1, Il11ra1, Pkdcc, Grhl2, Ptpn11, Cdc42bpb, Nfatc3, Fosl1, Clpx, Hand1, Zfp532, Tnip1, Pkm, Magoh, Ctcf, Aff4, Trio, Crispld2, Tmed2, Ehmt2, Mrps22, Plcg1,
Cc2d2a, Tbx1, Exosc1, Tnnt2, Bcas3, Trib1, Kcnj13, Ptk2, Pisd, Dppa4, Snrnp40, Hmga2, Sirt1, Cenpa, Zfp871, Nog, Alg6, Mdh2, Rpl5, Mcm3, Cbx4, Fbxw8, Creb3l2, Ssr2, Rapgef2,
Cwc27, Sash1, Ssbp3, Pcgf1, Lrp12, Msl1, Sart1, Mnt, Cables2, Dph1, Chrd, Ywhaq, Sfr1, Cep295, Ncoa3, Med1, Mitf, Hand2, Oser1, Arhgef7, Gtf2i, Rbpj, Brap, Shmt2, Hcfc1,
Ift140, Skic3, Ubn2, Dnajc24, Stk11, Fktn, Chrnd, Stag1, Alx3, Fbxo42, Mtpap, Cmtr2, Cdk5rap3, Itga5, Fn1, Ccdc186, Onecut1, Hnrnpab, Ankrd11, Sav1, Larp7, Romo1, Chd1, Csk, Prkci,
Ctnnb1, Myocd, Myh9, Rif1, L3mbtl3, Gjb5, Plac1, Ppil1, Stil, Dcp1a, Psat1, Fancd2, Pgm1, Lsr, Apc, Cpap, St14, Gm3867, Smyd1, Vrtn, F2, Nfib, Bap1, Top2b, Cdh5,
Ssr1, Pdcd2, Champ1, Nr4a3, Tial1, Trappc12, Mob4, Mfn2, Rnaseh2c, Inf2, Scaf8, Dap3, Igf1r, Lztfl1, Rbl2, Fech, Chrnb1, Ddx18, Vangl2, Mrm3, Ttbk2, Kat14, Dab2, Sfmbt2, Bmp8b,
Ino80c, Thoc1, Fah, Trip12, Prpf4b, Cbfa2t2, Glmn, Nsdhl, Elf5, Mterf4, Atp2a2, Kdm8, Nsmce1, Gapvd1, Foxo1, Kat2a, Wasf2, Trpm6, Rnaseh1, Numb, Rxra, Lipt2, P4ha1, Lrp1, Flywch1,
Gm42742, C3, Exoc3l4, Arap3, Cenpc1, Alkbh1, Ghr, Bmp2, Cntrl, Slc25a32, Phlda2, Mad2l1bp, Cul7, Otud4, Fxn, Grhl3, Med24, Nfe2l1, Ankrd52, Btaf1, Mthfd2, Lrp6, Mars2, Cdan1, Fli1,
Jak2, Ssr3, Braf, Dld, Eno1, Cdk10, Ybx1, Ippk, Rec8, Akap17b, Nosip, Rad23b, Rangap1, Tgif1, Arid3a, Rbm48, Iws1, Patz1, Nars2, Socs3, Axin2, Dhfr, Ptp4a2, Pcsk5, Pir,
Tfb1m, Bicral, B4gat1, Acat2, Zfx, Greb1l, Alg3, Anks6, Tnf, Prl4a1, Men1, Ptch1, Cpox, Snx13, Nr6a1, Tfap2c, Smad5, Arl8b, Ppp1r35, Dhrs3, Itgb1, Aimp2, Actg1, Tet1, Frs2,
Mir92-1, Zmym2, Set, Pex5, 1700003F12Rik, Lamtor4, Llgl2, Erg, Fadd, Pdha1, Chd7, Laptm4b, Grk2, Kif5b, Snap25, Snrnp70, Rybp, Nbea, Ryr2, Ggnbp2, Kcnq1ot1, Gli3, Nobox, Chchd1, Map3k7,
Pax3, Cdk17, Adamts9, Samd1, Fbxw11, Get1, Mthfd1, Micu1, Foxb1, Fgd1, Cdk4, Ddx39a, Pdpn, Bmp5, Wnt2, Isca1, Mycn, Ubxn2a, Mgat1, Rnf7, Pds5b, Kif20b, Taf10, Trf, Hnf4a,
Kdr, Rbbp6, Gmps, Ncoa6, Pepd, Ufl1, Krt8, Zfp609, Xrcc3, Mlst8, Cited2, Mrps25, Cul3, Apex1, Rps7, L3mbtl2, Cnnm2, Tle3, Srfbp1, Ctdp1, Sos1, Txn2, Apela, Zswim8, Mdfi,
Rad51, Ubfd1, Zfpm1, Eif5b, Dapk3, Sp1, Rnaseh2b, Egfr, Hic2, E2f3, Pclo, Metap2, Ldb1, Becn1, Actr5, Ryr1, Itpk1, Kmt2b, Safb, Slc36a1, Psen1, Myh10, Bcl7a, Maf, Mrps18c,
Setd1b, Kras, Sbds, Dpf2, Ubiad1, Sod2, Kat7, Slc7a7, Ss18, Kidins220, Ihh, Ube2l3, Maea, Stim1, Gpc3, Derl1, Lonp1, Pip5k1c, Hic1, Katnb1, Ccdc134, Rbms1, Fgfr1op2, Med31, Gcm1,
Cdk13, Tpt1, Folr1, Nsa2, Nprl2, Zdhhc15, Dsp, Pole3, Golga7, Tcf21, Senp1, Krt14, Gjb3, Hhex, Kit, Ndel1, Ndufa11, Arid1a, Kdm6a, Gata4, Ap2s1, Cops3, Ets2, Sdhaf2, Grb10,
Ern1, Fst, Foxj1, Slc30a9, Dnmt3b, Eya4, Ppp1r8, Nsd2, Jup, Pkd1l1, Arih2, Tlk2, Ndufa13, Eml3, Dpy30, Axin1, Pcgf3, Hira, Fdft1, Dnm1l, Hk2, Etv2, Hgs, Gpaa1, Zfp503,
Bltp1, Trim71, Rpsa, Lias, Wt1os, Hnrnpu, Fgf16, Col27a1, Emg1, Plagl1, Fitm2, Brca2, Atxn2l, Scnn1a, Mtfmt, Naa50, Rev3l, Aars2, Wnt3a, Pomt2, Cpd, Ipmk, Casc3, Pth1r, Itpr1,
Noa1, Rac1, Ccdc93, Ctbp2, Itga3, Slc31a1, Wdfy3, Ncor2, Sart3, Arf4, Tjp2, Ccp110, Usp8, Gys1, Sucla2, Mad2l2, Elof1, Sox17, Atg7, Ext1, Calu, Pogz, Jmjd6, H2-Oa, Orai1,
Chmp5, Eef2, Ipo4, Cybb, Wbp11, Ddrgk1, Kdm2a, Tctn3, Six1, Elavl1, Tgfbr1, Flrt3, Pik3c2a, Uchl5, Plk4, Med28, Dhx30, Hars2, Rexo1, Secisbp2, Sptssa, Smad2, Ipo11, Mnx1, Isl1,
Nup54, Ola1, Vmp1, Gja1, Met, Gata6, Trpm7, Gdi2, Setd2, Bcar1, Wdhd1, Rgcc, Rad51c, Wdr59, Uqcr10, Mapk14, Jag1, Slc39a4, Nr5a2, Tgds, Cenpo, Brat1, Mterf3, Rnf31, Hsd17b12,
Dph3, Larp1, Morf4l1, a, Ago2, Pdgfra, Atg13, Baiap2, Picalm, Pex19, Tm9sf3, Tefm, Kctd15, Kctd10, Ift172, Irx1, Kif2a, Urm1, Cited1, Traip, Slk, Xpot, Crtap, Hlcs, Ckap5,
Mapkap1, Ccnf, Ndufb5, Fgfr1, Arc, Lrp2, Zfr, Zic3, Morrbid, Xrcc2, Ccdc59, Ddx6, Elp2, Ankrd17, Map2k1, Mtx1, Kif11, Ryk, Tenm4, Mfn1, Erf, Ep300, Poglut1, Dst, Npat,
Egr1, Ift57, Tmem107, Srsf5, Tasp1, Fubp1, Ift88, Myo18a, Chat, Gclc, Ciapin1, Wdr48, Sptan1, Ank1, Scrib, Cse1l, Drgx, Dll4, Ilk, Ubb, Foxh1, Slc40a1, Vps26a, Disp1, Cyc1,
Gne, Borcs6, Faf2, Pnpla6, Vcam1, Stt3b, Rad51d, Rasa1, Nup133, Rrn3, Fdx1, Kif1b, Slc39a2, Rad50, E2f4, Zfp592, Eipr1, Mrap, Slc2a1, Birc6, Sufu, Stxbp3, Ddx10, Uhrf1, Ints10,
Brca1, Kirrel1, Pbx1, Adam17, Meg3, Fgf15, Flnc, Utp3, Vcan, Vps37a, Tox4, Wdr45b, Pex2, Myo10, Ovol2, Chp1, Cdc20, Trp73, Trim33, Mib1, Sh3pxd2a, Msx2, Plpp3, Ncstn, Slc35d1,
Fgf10, Tead1, Fgg, Ppard, Ptprj, Arhgap35, Aph1a, C2cd3, Map3k20, Sox7, Cflar, Mapk1, Apob, Mfsd2a, Ccdc8, Ptpn12, Rpl24, Jarid2, Vezf1, Etfa, Tmem209, Blm, Elovl4, Ccnq, Rhbdf1,
Carm1, Mrpl22, Col2a1, Tex19.1, Cand1, Hadha, Tek, Septin11, Wdcp, Srsf6, Gjc1, Tasor, Mgat2, Hspg2, Pabir1, Crb2, Yap1, Ezh2, Arhgef12, Mtx2, Trp63, Otud6b, Krit1, Hsd17b4, Csnk2b,
Mymx, Ubxn7, Rbm24, Plxnd1, Tmem70, Pgp, Fhod3, Cdh2, Spint1, Rheb, Opa1, Mvk, Slc25a19, Tgfbr3, Igf2bp1, Snai1, Tpm1, Suz12, Hs6st1, Smad4, Mab21l2, Plod3, Fes, Pnn, Rbx1,
Tra2b, Lmo2, Nf1, Akap13, Letm1, Pik3c3, Ptpn23, Cdk20, Cxcr4, Traf7, Hells, Gab1, Rnh1, Chm, Flt4, Gmeb2, Lims1, Mesp1, Acvr2a, Hacd2, Aldh1a2, Commd1, Pgap1, Stxbp1, Dclre1b,
Otx2, Slc20a1, Piga, Nup50, Slc35a3, Aimp1, Lpar4, Efl1, Pcgf6, Igf2r, Gata3, Arnt, Rbm45, Hsp90b1, Aplp2, Aff3, Impa1, Gpx4, Lemd2, Exoc4, Mrpl44, Jak1, Mb, Atp13a1, Sass6,
Cep20, Rnf126, S100a16, Rnf111, Psph, Tjp1, Fbxl5, Kif21a, Fam20b, Hsd17b7, Afdn, Pex6, Wdr25, Rtel1, Lin28a, Suco, Srsf10, Nprl3, Ddc, Kdm2b, Hhat, Ly6e, Ndufa9, Papola, Pfdn5,
Sec24b, Ptpn9, Casp8, Mapk6, Notch1, Cars2, Mecr, Tor1aip1, Bmper, Sc5d, Gabpa, Usp9x, Lamtor2, Abca1, Coq7, Atp2c1, Slc38a4, Dhx29, 2310011J03Rik, Dnm3os, Rgl1, Zeb1, Mef2c, Brd4, Gli2,
Sall4, Zfp462, Amt, Pdia3, Ap2b1, Tmem100, Adam10, Map4k4, Eif4h, Pak2, Pdhb, Clcc1, Slc17a6, Pcnt, Ccm2, Dgat2, Mtap, Inpp5e, Xrcc5, Fgf3, Dars1, Sephs1, Tmem216, Cox7c, Cdc42,
Zfp148, Dot1l, Prrc2c, Strip1, Dgkd, Atmin, Bmpr2, Bicra, Smad1, Gldc, Ahdc1, Nhlrc2, Dlc1, Raf1, Ptk7, Dnaaf2, Barx1, Lipt1, Baz1b, Csnk1d, Fos, Znhit1, Ift52, Txnrd1, Chrng,
Ercc6l, Rfc1, Ptges3, Klf8, Aurka, Psmf1, Trim59, Esrrb, Zfp36l1, Tm9sf2, Bcl9l, Ehmt1, Sin3b, Actb, Kctd5, Zfp628, Igf2, Aatf, Celf4, Tnrc18, Ndufs8, Cert1, Bmp10, Ddx21, Itgb8,
Mtf1, Chchd4, Icmt, Foxa2, Atp6v0e2, Lgr4, Cul4b, Syde1, Irs1, Peg10, Zwilch, Dnmt3a, Nabp2, Taf13, Ugdh, Alg10, Il6st, Xbp1, Eya1, Zdhhc16, Ankmy2, Agk, Bltp2, Palb2, Ino80,
Wdr11, Qki, Kif3b, Stx1a, Tcf7l1, Rspo3, Hyls1, Pofut1, Smc6, Pax6, Smpd3, Nkx2-5, Cops8, Hmg20a, Lifr, Slc52a3, Tiprl, Mndal, Fanca, Tsg101, Pak1ip1, Tuba1a, Tsc1, Furin, Sp2,
Csf2, Memo1, Dbn1, Rrp8, Ubc, Ift25, Bmi1, Gpr107, Cox18, Asb2, Acvr1, Eprs1, T, Haus4, Tal1, Gadd45gip1, Rexo2, Cramp1, Tfdp1, Mrpl58, Fbxl19, Asap1, Rps27, Zfp949, Tsen15,
Aurkb, Nufip2, Nxn, Lrrc8a, Piezo2, Cxadr, Med23, Esrp1, Nes, Pak4, Dlk1, Psmg1, Dync2i1, Lig3, Psip1, Mpi, Prdm12, Pikfyve, Ctu1, Efnb2, Fgfrl1, Cacna1s, Amot, H3f3b, Vhl,
Nkx2-1, Epcam, Nipbl, Mesp2, Mtor, F3, Zbtb17, Rab2a, Prdm15, Carnmt1, Traf4, Fgf8, Smg6, Ttn, Metrn, Exoc3l2, Hspd1, Stat3, Arid3b, Tnnt3, Cluh, Pdcd10, Tusc3, Atp1b1, Vps53,
Mark2, Por, Eif4b, Rnf4, Ube2m, Rb1cc1, Thap1, Adar, Gapdh, Thap11, Kcnh2, Aifm1, Ddx59, Szt2, Rpl29, Brd2, Ephb4, Gjb2, Plod2, Pkd1, Fgfr2, Zfat, Glg1, Prmt3, Ube3b,
Wnt3, Hlx, Cadm1, Junb, Jun, Ppox, Xrcc1, Npm1, Phip, Myl1, Dis3l, Paxip1, Clint1, Xrcc4, Med16, Wasl, Vps25, Lrpprc, Nmnat2, Dag1, Nbn, Pptc7, Mccc1, Cops5, Ror2,
Mad2l1, Ints15, Gtpbp8, Pmm2, Anln, Flii, Ing5, Gnpnat1, Spty2d1, Kif3a, Ppfibp1, Gcn1, Clec16a, Cep135, Tdo2, Bcs1l, Pnpla1, Hspa5, Dlg5, Brk1, G6pdx, Vps4a, Lama5, Hsf1, Stac3,
Ddx11, Dyrk1a, Ddx31, Hdac1, Pelo, Xpa, Cycs, Slmap, Slc12a5, Chtop, Rictor, Ecsit, Hmgn2, Pqbp1, Surf1, Cplane1, Tmem38b, Nusap1, Wdr91, Zfp296, Rnaseh2a, Utf1, Naca, Prdm1, Rprd2,
Slc33a1, Sox2, Ugcg, Dlx3, Acvrl1, Pparg, Tgs1, Med13l, Celf1, Srd5a3, Rttn, Fbxw7, Notch2, Parva, Fras1, Lama1, Pus3, Steep1, Xist, Fastkd5, Hnf1b, Polr1d, Nsun3, Tomm70a, Fen1,
Caprin1, Smarcc2, Myc, Elp3, Tcof1, Bmp4, Hif1a, Sulf2, Inpp5a, Cfl1, Vac14, Igf1, Ski, Rasip1, Ptpmt1, Atf4, Got2, Kat6a, Usb1, Hdac2, Rdh10, Ranbp1, Cnot10, Eri1, Amer1,
Mest, Tpm2, Pigq, Hibch, Gata1, Ccnc, Mir127, Cdc25a, Slc25a1, Fzr1, Synb, Syna, Vps54, Mdm4, Slc43a2, Pdpk1, Gnl3, Pten, Pik3cb, Pfdn1, Dhcr7, Ubp1, Slc39a1, N6amt1, Atad3a,
Eef1d, Cct5, Tpk1, Pik3ca, Mapk7, Etv6, Uggt1, Shh, Mcl1, Scn5a, C1galt1c1, Sumo2, Smn1, Ska2, Coa5, Arhgap1, Ckap4, Dis3l2, Manf, Alas1, Washc4, Mmachc, Smoc1, Brd1, Tmem131,
Ube2c, Ubr4, Meis2, Pign, Yy1, Pomgnt2, Lmo4, Alppl2, Polg, Prpf8, Dnttip1, Sdr9c7, Eng, Gnpda1, Emb, Prkar1a, Tmem161b, Dzip1l, Daxx, Pknox1, Tbc1d32, Ubap2l, Kdm6b, Zfc3h1, Cdk8,
Procr, Mrpl41, Ptov1, Strn3, Tfrc, Btbd7, Lig4, Supt20, Slc19a1, Tonsl, Cul1, Thrb, Gatad2a, Tgfbr2, Bmp7, Pinx1, Atp23, Rad54l2, Naa10, Wiz, Mthfd1l, Slc8a1, Rps6kb1, Gna13, Ace,
Acaca, Tln1, Nr2f1, Ndufs2, Wdr24, Phgdh, Hdac8, Daam1, E4f1, Hemgn, Cubn, Csde1, Nedd4, Dad1, Chd2, Fgf9, Zc3h13, Maz, Fancl, Cul5, Klf2, 4933427D14Rik, Ppp3r1, Spring1, Hus1,
Polb, Chmp7, Pdzrn3, Klf16, Slc39a9, Ubr5, Lats2, Rsu1, Cr1l, Ramac, Tmem94, Htt

Gene set: MP_ABNORMAL_PRENATAL_GROWTH_WEIGHT_BODY_SIZE
limited or accelerated growth or development apparent before birth
Exact source: MP:0004196
